NKX28
Homo sapiens, ChEA3, GTEx co-expression library

Content: the 300 genes whose expression follows the factor's most closely across GTEx samples

Co-expressed genes (300):
ANKRD18A, HMGN5, TRPC5OS, SLC52A3, FATE1, DEFB123, MAGEB1, MAGEB3, CLDN11, KEL, TAF7L, SEPTIN14, PRND, RTL9, EPPIN, DEFB119, ISYNA1, DMRT1, CST9L, MAGEB4, NXF3, WFDC6, LINC01647, KIAA1210, TBX22,
HAGLR, FOXR2, MIR202HG, WNK3, GLUD2, PRAME, LINC02473, XAGE5, DCAF12L1, OOSP2, KCNK13, DCAF8L2, HSD17B3, SDK2, CHODL, LINC01098, ZNF711, LRRC63, CFAP20DC, PASD1, ESPN, SLC7A4, MAGEA4, LUZP4, CCNB3,
ERG28, FNTB, MAGEC1, PPEF1, TFDP3, POMT2, MAGEB2, MAGEC2, MAGEA3, GSTM3, ANHX, CHEK2P2, NR6A1, PTPRVP, TSPY2, DCAF4L2, RBMXL3, ACTL8, REEP6, SAGE1, FBF1, MAGEB6, KCNQ1DN, PPP4R3C, LINC01148,
MAGEB10, TOMM34, SSX3, CMTR1, TDRG1, DCAF4L1, ANKRD31, RMND5B, ESX1, SUPT5H, MAGEA1, PAGE5, SRRM2-AS1, ZCWPW1, TEX101, DBF4B, CTCFL, SH3TC2, ZNF560, SPO11, DAZL, GGA1, PAGE1, PRR23A, ASB9,
SLC7A5, LINC01549, TRIM60, TSPYL6, MAGEA6, TOPAZ1, FMR1NB, DMRTC2, ASZ1, LINC01947, SERPINA5, NPAP1, FAM236D, LINC01030, TSPY1, IFI27L1, DPPA2, DMRTA2, FOXR1, VCX3A, LINC00564, RNF17, CBX2, CCDC172, FBRS,
SYCP3, PRR23B, PKMYT1, LINC01019, FAM133A, MEIOSIN, DCAF8L1, SMC1B, MAGEB16, MAGEA11, MEIOB, RHOXF2, RNASE1, CETN3, TUBB4B, FBXO47, MOV10L1, MAJIN, STK31, C21orf91, HORMAD1, RAD51AP2, TEX19, SYCP1, HSPA2,
DPEP3, TRIM71, C18orf63, PAGE2, AZIN2, CITED1, GPR137, PRDM9, NANOS2, DNAH17, FAM225A, INPP1, RBM46, BRME1, FKBP6, ADAD2, GDPD4, SPACA9, STRN4, GLIPR1L2, SCAND3, TDRD5, DMRTB1, TSPY10, MORC1,
ILDR2, C19orf84, COPE, MARCKSL1, TKTL1, LINC01445, TDRD12, SLC6A10P, C5orf47, HENMT1, FBXO15, BBX, ZNF541, TTLL5, GSC2, CPEB1, RHOXF2B, KDM5B, FAM53A, LIN28B, LINC02116, SLC9C2, TERB1, KCTD19, JPT2,
NUP188, SSX1, LINC01206, TEX14, NRAV, SLC25A31, MAGEA10, SYNGR4, PRR19, HLTF, CCDC90B, RBMY1E, SRRT, HORMAD2, TCFL5, KLK6, TDRD1, SPAG17, EXD1, SYCE1, TSGA10, FRMPD1, PTGDS, LINC00323, CRYGC,
DDX4, KASH5, PRRC2A, KIF24, STAG3, SSX2, LINC01315, FANK1, DNAJC5G, LINC02096, SWI5, DUSP15, RBMXL2, SBF1, BRD8, CT47B1, FAM222A, HSF2BP, IFT88, SUSD3, TESMIN, H2BC1, PNMA6E, CCDC157, TEX30,
BUD23, ZNF729, FAM95B1, FAM9A, SH3TC2-DT, AKIRIN1, PIWIL2, DRC10, EID3, C2orf78, TLE4, SCCPDH, RANGAP1, LEF1-AS1, PRDM7, MEX3B, SPATA22, CCDC73, EZHIP, LRTOMT, TP53TG3D, DDX43, PRSS38, CENPS, STKLD1,
FAM229B, LINC00879, ZPBP2, FAR2P1, SMARCA4, UBE2S, AACSP1, PAOX, KRABD1, SPATA33, VCX2, TCAM1P, CFAP144P1, LINC01838, TTC7A, MEX3D, PSMA8, INHA, COX8C, RBMY2FP, NXT2, SAYSD1, CCDC158, LINC00837, LMLN
